Dubowitz Syndrome
Homo sapiens, Enrichr library Jensen DISEASES

Set type: genes associated with a disease
Resource: http://diseases.jensenlab.org/

Genes (11):
CUL7, GRHL2, H3BQ06, NSUN2, OBSL1, PCNT, POTEF, RNMT, UBE3B, USB1, VPS13B
